Organism: Macaca mulatta
Source: Gene Ontology annotations
Aspect: molecular function
Evidence codes: IEA electronic annotation

Genes annotated directly (3):
- AK7: enables, IEA
- AK8: enables, IEA
- CMPK1: enables, IEA

GO term: CMP kinase activity
Catalysis of the reaction: ATP + CMP = ADP + CDP.
Identifier: GO:0036430
Parent terms: is a nucleoside monophosphate kinase activity
